# carbohydrate phosphatase activity

Organism: Danio rerio
Source: Gene Ontology annotations
Aspect: molecular function
Evidence codes: IEA electronic annotation

Catalysis of the reaction: carbohydrate phosphate + H2O = carbohydrate + phosphate.

Genes annotated directly (1):
- epm2a (EPM2A glucan phosphatase, laforin): enables, IEA

Further genes annotated to more specific terms (10):
g6pc1a.1, g6pc1a.2, g6pc1b, g6pc3, pfkfb1, pfkfb2b, pfkfb4b, si:dkey-96f10.1, tigara, tigarb

Identifier: GO:0019203
Parent terms: is a phosphatase activity
Child terms with annotated genes: sugar-phosphatase activity (10)
